Organism: Caenorhabditis elegans
Source: Alliance of Genome Resources disease annotations
Evidence codes: IEA electronic annotation

Associated genes (1):
- asps-1 (TUG ubiquitin-like domain-containing protein): implicated via orthology, IEA based on ASPSCR1 (Hsa)

Disease: alveolar soft part sarcoma
A soft tissue cancer that is a slow growing tumor of an unknown origin that effects children and effects young adults.
Identifier: DOID:4239
Synonyms: adult alveolar soft part sarcoma; ASPS; childhood alveolar soft part sarcoma; pediatric alveolar soft part sarcoma
Parent terms: is a sarcoma; is a skeletal muscle cancer; is a Muscle Tissue Neoplasms
